GO term: establishment of meiotic spindle orientation
Species: Gallus gallus
Database: Gene Ontology annotations
Description: Any process that set the alignment of meiotic spindle relative to other cellular structures.
Identifier: GO:0051296
Synonyms: establishment of spindle orientation involved in meiotic cell cycle; meiotic spindle orientation; orienting of meiotic spindle
Parent terms: is a establishment of spindle orientation; is a establishment of meiotic spindle localization
Aspect: biological process
Evidence codes: IEA electronic annotation

Genes annotated directly (2):
- MOS (v-mos Moloney murine sarcoma viral oncogene homolog): involved in, IEA
- SKA3 (spindle and kinetochore associated complex subunit 3): involved in, IEA
